Set: negative regulation of cell death
Species: Homo sapiens
Database: Harmonizome dataset GO Biological Process Annotations 2023
Description: Any process that decreases the rate or frequency of cell death. Cell death is the specific activation or halting of processes within a cell so that its vital functions markedly cease, rather than simply deteriorating gradually over time, which culminates in cell death. (Gene Ontology, GO_0060548)
Link: http://amigo.geneontology.org/amigo/term/GO_0060548
Set type: biological process
Association: gene-biological process associations from curated gene annotations
Measurement: association by literature curation

Genes (65):
- BECN1 (beclin 1)
- CHMP4A (charged multivesicular body protein 4A)
- XPNPEP1 (X-prolyl aminopeptidase 1)
- PINK1 (PTEN induced kinase 1)
- CHMP4C (charged multivesicular body protein 4C)
- ATP13A2 (ATPase cation transporting 13A2)
- AMIGO2 (adhesion molecule with Ig like domain 2)
- CHMP5 (charged multivesicular body protein 5)
- SORL1 (sortilin related receptor 1)
- CHGA (chromogranin A)
- POU4F1 (POU class 4 homeobox 1)
- GATA4 (GATA binding protein 4)
- WNT16 (Wnt family member 16)
- CHMP3 (charged multivesicular body protein 3)
- CCN3 (cellular communication network factor 3)
- GPNMB (glycoprotein nmb)
- BNIP3L (BCL2 interacting protein 3 like)
- VPS4B (vacuolar protein sorting 4 homolog B)
- ALB (albumin)
- CHMP1B (charged multivesicular body protein 1B)
- PAX2 (paired box 2)
- CHMP2A (charged multivesicular body protein 2A)
- CHMP6 (charged multivesicular body protein 6)
- CHMP1A (charged multivesicular body protein 1A)
- VPS35 (VPS35 retromer complex component)
- TXNDC12 (thioredoxin domain containing 12)
- PSMC5 (proteasome 26S subunit, ATPase 5)
- CD200 (CD200 molecule)
- AGR3 (anterior gradient 3, protein disulphide isomerase family member)
- PEPD (peptidase D)
- EIF4G1 (eukaryotic translation initiation factor 4 gamma 1)
- HSPA1B (heat shock protein family A (Hsp70) member 1B)
- PARK7 (Parkinsonism associated deglycase)
- IKBKG (inhibitor of nuclear factor kappa B kinase regulatory subunit gamma)
- NUP62 (nucleoporin 62)
- CCN4 (cellular communication network factor 4)
- CSF1 (colony stimulating factor 1)
- VPS4A (vacuolar protein sorting 4 homolog A)
- FYN (FYN proto-oncogene, Src family tyrosine kinase)
- MECOM (MDS1 and EVI1 complex locus)
- TRAF2 (TNF receptor associated factor 2)
- DPP8 (dipeptidyl peptidase 8)
- AGR2 (anterior gradient 2, protein disulphide isomerase family member)
- CD200R1 (CD200 receptor 1)
- TIGAR (TP53 induced glycolysis regulatory phosphatase)
- MT3 (metallothionein 3)
- TMEM109 (transmembrane protein 109)
- KANK2 (KN motif and ankyrin repeat domains 2)
- CDK5 (cyclin dependent kinase 5)
- SNCA (synuclein alpha)
- CCN5 (cellular communication network factor 5)
- CCN2 (cellular communication network factor 2)
- CCN6 (cellular communication network factor 6)
- DPP9 (dipeptidyl peptidase 9)
- PRKN (parkin RBR E3 ubiquitin protein ligase)
- AKT1 (AKT serine/threonine kinase 1)
- GBA1 (glucosylceramidase beta 1)
- TM7SF3 (transmembrane 7 superfamily member 3)
- WFS1 (wolframin ER transmembrane glycoprotein)
- HTRA2 (HtrA serine peptidase 2)
- PACRG (parkin coregulated)
- TNFRSF1B (TNF receptor superfamily member 1B)
- CHMP7 (charged multivesicular body protein 7)
- CHMP2B (charged multivesicular body protein 2B)
- BNIP3 (BCL2 interacting protein 3)
